Organism: Mus musculus
Source: Mouse Genome Informatics, Mammalian Phenotype annotations of single-gene genotypes

Genes whose perturbation gives this phenotype (7):
- Atp2b2 (ATPase, Ca++ transporting, plasma membrane 2): Atp2b2<wri>/Atp2b2<wri> PMID:7683393
- Cbll: Cbll<Tg(Alb-KL)7-2Mhos>/Cbll<Tg(Alb-KL)7-2Mhos> PMID:16039563
- Gpr37l1 (G protein-coupled receptor 37-like 1): Gpr37l1<tm1.2Gtva>/Gpr37l1<tm1.2Gtva> PMID:24062445
- Nr1d1 (nuclear receptor subfamily 1, group D, member 1): Nr1d1<tm1Ven>/Nr1d1<tm1Ven> PMID:10704394
- Rora (RAR-related orphan receptor alpha): Rora<sg>/Rora<sg> PMID:641237
- Skor2 (SKI family transcriptional corepressor 2): Skor2<Tn(sb-Tyr)1799B.CA7BOve>/Skor2<Tn(sb-Tyr)1799B.CA7BOve>; Skor2<Tn(sb-Tyr)1799B.CA7Ove>/Skor2<Tn(sb-Tyr)1799B.CA7Ove> PMID:21937600; Skor2<tm1Yono>/Skor2<tm1Yono> PMID:24491816
- stu (stumbler): stu/stu PMID:7470926

Phenotype: abnormal Purkinje cell differentiation
atypical production of or inability to produce the neurons located at the interface of the molecular and internal granule layers of the cerebellar cortex
Identifier: MP:0008579
Parent terms: is a abnormal Purkinje cell morphology; is a abnormal neuron differentiation
